# nuclear pore outer ring

Organism: Mus musculus
Source: Gene Ontology annotations
Aspect: cellular component
Evidence codes: IBA biological aspect of ancestor; IEA electronic annotation; ISO sequence orthology; ISS sequence or structural similarity

A subcomplex of the nuclear pore complex (NPC) that forms the outer rings of the core scaffold, a lattice-like structure that gives the NPC its shape and strength. In S. cerevisiae, the two outer rings each contain multiple copies of the following proteins: Nup133p, Nup120p, Nup145Cp, Nup85p, Nup84p, Seh1p, and Sec13p. In vertebrates, the two outer rings each contain multiple copies of the following proteins: Nup133, Nup160, Nup96, Nup75, Nup107, Seh1, Sec13, Nup43, Nup37, and ALADIN. Components are arranged in 8-fold symmetrical 'spokes' around the central transport channel. A single 'spoke', can be isolated and is sometimes referred to as the Nup84 complex (S. cerevisiae) or the Nup107-160 complex (vertebrates).

Genes annotated directly (4):
- Nup160 (nucleoporin 160): part of, ISS; ISO
- Nup37 (nucleoporin 37): part of, IEA; IBA; ISO
- Ahctf1 (AT hook containing transcription factor 1): colocalizes with, ISS; IEA; ISO
- Nup98 (nucleoporin 98): part of, ISO

Genes annotated directly: part of, ISS; IBA; IEA; ISO (6):
Nup107 Nup133 Nup43 Nup85 Sec13 Seh1l

Identifier: GO:0031080
Synonyms: Nup107-120 complex; Nup107-160 complex; Nup84 complex
Parent terms: is a nuclear protein-containing complex; part of nuclear pore
